Organism: Mus musculus (genes given as human orthologs)
Source: Harmonizome dataset MPO Gene-Phenotype Associations
Set type: phenotype
Association: gene-phenotype associations from phenotyping studies of knockout mice
Measurement: association by various assays depending on phenotype

Genes (13):
BDNF BHLHE22 SLC6A4 ASPM GAP43 NR2F1 PLXNA4 ADCY1 GRIN2B EPHA4 LEF1 NTRK2 RIMS1

Gene list: abnormal barrel cortex morphology
any structural anomaly of the discrete functional units of the somatosensory cortex that processes tactile information derived from the vibrissae (Mammalian Phenotype Ontology, MP_0003989)
Link: http://www.informatics.jax.org/searches/Phat.cgi?id=MP:0003989
